Phenotype: ectopic neurite outgrowth
Species: Caenorhabditis elegans
Database: WormBase phenotype annotations
Description: Neurons exhibit neurite outgrowth in locations not normally found in controls.
Identifier: WBPhenotype:0002491
Parent terms: is a neuronal outgrowth variant
Child terms with annotated genes: ectopic axon outgrowth (24)

Genes whose perturbation gives this phenotype (12):
- madd-2 (E3 ubiquitin-protein ligase TRIM9): (allele) WBPaper00036484
- srf-9: (allele) WBPaper00001576
- sax-1 (Serine/threonine-protein kinase sax-1): (allele) WBPaper00003665
- srf-8: (allele) WBPaper00001576
- mec-7 (Tubulin beta-1 chain): (allele) WB:WBVar00601248
- sax-2 (MOR2-PAG1_N domain-containing protein;Protein furry C-terminal domain-containing protein): (allele) WBPaper00003665
- unc-6 (Netrin unc-6): (allele) WBPaper00036484
- unc-40 (Netrin receptor unc-40): (allele) WBPaper00036484
- mig-2 (Ras-related C3 botulinum toxin substrate 1;Signal recognition particle protein): (allele) WBPaper00032090
- hse-5 (D-glucuronyl C5-epimerase): (allele) WBPaper00006471
- prkl-1 (LIM zinc-binding domain-containing protein): (RNAi) WBPaper00040178
- srf-4: (allele) WBPaper00001576

Further genes annotated to more specific terms (22):
ceh-17, cfz-2, cwn-1, cwn-2, egl-2, ehbp-1, fmo-1, fmo-4, fmo-5, hlh-3, hlh-8, R06C1.15, rac-2, rax-6, unc-104, unc-13, unc-25, unc-34, unc-75, vang-1, wsp-1, wve-1
